Set: positive regulation of CoA-transferase activity
Species: Homo sapiens
Database: Harmonizome dataset GO Biological Process Annotations 2023
Link: http://amigo.geneontology.org/amigo/term/GO_1905920
Set type: biological process
Association: gene-biological process associations from curated gene annotations
Measurement: association by literature curation

Genes (8):
- AGT (angiotensinogen)
- AGTR1 (angiotensin II receptor type 1)
- APOA1 (apolipoprotein A1)
- APOA2 (apolipoprotein A2)
- APOA4 (apolipoprotein A4)
- APOE (apolipoprotein E)
- CHRNA7 (cholinergic receptor nicotinic alpha 7 subunit)
- TSPO (translocator protein)
